# ear morphogenesis

Organism: Sus scrofa
Source: Gene Ontology annotations
Aspect: biological process
Evidence codes: IEA electronic annotation

The process in which the anatomical structures of the ear are generated and organized. The ear is the sense organ in vertebrates that is specialized for the detection of sound, and the maintenance of balance. Includes the outer ear and middle ear, which collect and transmit sound waves; and the inner ear, which contains the organs of balance and (except in fish) hearing. Also includes the pinna, the visible part of the outer ear, present in some mammals.

Genes annotated directly (1):
- NIPBL (NIPBL cohesin loading factor): involved in, IEA

Further genes annotated to more specific terms (27):
OSR1, NECTIN1, MYO3B, LRIG3, KCNQ1, PLS1, MYO6, SOX9, EDNRA, OTOP1, NEUROG1, CLRN2, POU3F4, GSC, TIFAB, SOBP, TTC39C, EPHB2, LRIG1, WHRN, SLC44A4, LOC106505595, SPARC, SOD1, CHD7,
EYA1, HOXA1

Identifier: GO:0042471
Synonyms: hearing organ morphogenesis
Parent terms: is a embryonic organ morphogenesis; is a sensory organ morphogenesis; part of ear development
Child terms with annotated genes: inner ear morphogenesis (24); outer ear morphogenesis (1); middle ear morphogenesis (3)
